Organism: Homo sapiens
Source: Harmonizome dataset Pathway Commons Protein-Protein Interactions
Set type: interacting protein
Association: protein-protein associations from low-throughput or high-throughput protein-protein interaction data
Measurement: association by data aggregation

Genes (236):
ABLIM1 ABLIM3 ACTC1 ACTG1 ACTG2 ACTN1 ACTN4 ACTR2 ACTR3 ANXA2 ANXA6 AP2A1 AP2B1 AP2M1 AP2S1 ARHGEF2 ARPC1A ARPC2 ARPC3 ARPC4 ARPC5 ATAD3A ATP5F1A BCLAF1 CAMK2D
CAPZB CBLB CBR1 CCM2L CD59 CDC42 CFL1 CFL2 CORO1B CORO1C CTTN CYFIP1 CYFIP2 DAPK3 DBN1 DDX39B DDX5 DDX6 DHX9 DLD DLST DNAJA2 DOCK7 DST DUT
DYNLL1 EEF1A1 EEF1G EEF2 EGFR EIF4A1 EIF4A3 EPPK1 FLII FLNA FLNB FSCN1 GMFB GRB2 GRWD1 GSN GSTM1 GSTM3 GSTP1 H2AC19 H2BC9 H3C2 H4C6 HADHB HNRNPA1
HNRNPA2B1 HNRNPF HNRNPH1 HNRNPH2 HNRNPK HNRNPU HSP90AB1 HSPA1L HSPA5 HSPA8 HSPB1 HSPD1 HTRA1 ILF3 IMPDH2 IPO7 IQGAP1 ITPR3 JAK3 KCTD20 KRT17 KRT18 KRT7 KRT8 LIMA1
LMNA LMO7 LRRFIP2 LUC7L2 LUZP1 MATR3 MPRIP MYBBP1A MYH10 MYH14 MYH9 MYL12A MYL6 MYO1A MYO1B MYO1C MYO3B MYO6 NEXN NONO NPM1 NUCLEOLIN PABPC1 PAWR PCMT1
PDCD6 PDLIM7 PHGDH PKM PLEC PLS3 PNMA1 PNMA2 PPIA PPP1CB PPP1R12A PPP1R9B PPP2CB PPP2R1A PPP3CA PPP6R3 PRDX1 PRKCI PRKDC PRMT5 PTBP1 PTPN11 RACGAP1 RAI14 RBBP7
RCC2 RIPK3 RNF41 RPL10 RPL12 RPL18 RPL18A RPL21 RPL23 RPL23A RPL24 RPL26 RPL27 RPL27A RPL3 RPL30 RPL31 RPL35A RPL36 RPL4 RPL7 RPLP2 RPS11 RPS13 RPS14
RPS15A RPS16 RPS18 RPS20 RPS23 RPS25 RPS26 RPS28 RPS3 RPS3A RPS5 RPS8 RPS9 RUVBL1 RUVBL2 S100A6 SAFB2 SCIN SERPINH1 SHC1 SHMT2 SLC25A3 SLC25A4 SMARCA4 SMARCA5
SMU1 SNRPD2 SOS1 SPECC1 SPECC1L SPTAN1 SPTBN1 SRP14 SRP9 SRSF10 SSBP1 SVIL SYNPO TAOK2 THRAP3 TMOD3 TPM1 TPM2 TRIB3 TUBA1B TUBA4A TUBB TUBB3 TUBB4B TUFM
UACA UBB UGDH USP7 USP9X VAV2 VAV3 WDR1 XRCC6 YWHAH YWHAZ

Set: TIAF1
TGFB1-induced anti-apoptotic factor 1.  (NCBI Entrez Gene Database, 9220)
Link: http://www.ncbi.nlm.nih.gov/gene/9220
